Organism: Homo sapiens
Source: LncTarD

Positively regulated targets (1):
- KIF3B (kinesin family member 3B): Colorectal cancer, ceRNA(miR-505), cell viability(+);cell migration(+);cell invasion(+);apoptosis process(-);; PMID 31773695

Regulator (lncRNA or gene): LEF-AS1
